GO term: malate dehydrogenase (decarboxylating) (NAD+) activity
Species: Bos taurus
Database: Gene Ontology annotations
Description: Catalysis of the reaction: (S)-malate + NAD+ = pyruvate + CO2 + NADH.
Identifier: GO:0004471
Synonyms: malate dehydrogenase (oxaloacetate-decarboxylating) activity
Parent terms: is a malic enzyme activity; is a oxidoreductase activity, acting on the CH-OH group of donors, NAD or NADP as acceptor
Aspect: molecular function
Evidence codes: IEA electronic annotation

Genes annotated directly (1):
- ME2 (malic enzyme 2): enables, IEA
